Organism: Aspergillus nidulans FGSC A4
Source: Gene Ontology annotations
Aspect: cellular component
Evidence codes: IBA biological aspect of ancestor; IEA electronic annotation

Genes annotated directly (4):
- ANIA_07465 (kleisin alpha): part of, IEA
- ANIA_02143: part of, IBA
- ANIA_11113 (Rad21/Rec8 N terminal domain protein): part of, IEA
- ANIA_02963: part of, IBA; IEA

Further genes annotated to more specific terms (1):
- sudA

GO term: cohesin complex
A protein complex that is required for sister chromatid cohesion in eukaryotes. The cohesin complex forms a molecular ring complex, and is composed of structural maintenance of chromosomes (SMC) and kleisin proteins. For example, in yeast, the complex is composed of the SMC proteins Smc1p and Smc3p, and the kleisin protein Scc1p. In vertebrates, the complex is composed of the SMC1 (SMC1A or SMC1B) and SMC3 heterodimer attached via their hinge domains to a kleisin (RAD21, REC8 or RAD21L) which links them, and one STAG protein (STAG1, STAG2 or STAG3).
Identifier: GO:0008278
Synonyms: SMC/kleisin ring complex
Parent terms: is a protein-containing complex; part of chromosome
Child terms with annotated genes: mitotic cohesin complex (3)
